# CYCLOHEXIMIDE

Organism: Homo sapiens
Source: DGIdb

Targets (95):
- AR (androgen receptor): DTC
- ATAD5 (ATPase family AAA domain containing 5): DTC
- EEF2 (eukaryotic translation elongation factor 2): DTC
- FAU (FAU ubiquitin like and ribosomal protein S30 fusion): inhibitor; ChEMBL
- FKBP1A (FKBP prolyl isomerase 1A): inhibitor; GuideToPharmacology
- GLP1R (glucagon like peptide 1 receptor): DTC
- HIF1A (hypoxia inducible factor 1 subunit alpha): DTC
- HSF1 (heat shock transcription factor 1): DTC
- HSP90AA1 (heat shock protein 90 alpha family class A member 1): DTC
- IDH1 (isocitrate dehydrogenase (NADP(+)) 1): DTC
- NFE2L2 (NFE2 like bZIP transcription factor 2): DTC
- NR2F2 (nuclear receptor subfamily 2 group F member 2): DTC
- NR3C1 (nuclear receptor subfamily 3 group C member 1): DTC
- PPARD (peroxisome proliferator activated receptor delta): DTC
- RORC (RAR related orphan receptor C): DTC
- RPL10 (ribosomal protein L10): inhibitor; ChEMBL
- RPL10A (ribosomal protein L10a): inhibitor; ChEMBL
- RPL11 (ribosomal protein L11): inhibitor; ChEMBL
- RPL12 (ribosomal protein L12): inhibitor; ChEMBL
- RPL13 (ribosomal protein L13): inhibitor; ChEMBL
- RPL13A (ribosomal protein L13a): inhibitor; ChEMBL
- RPL14 (ribosomal protein L14): inhibitor; ChEMBL
- RPL15 (ribosomal protein L15): inhibitor; ChEMBL
- RPL17 (ribosomal protein L17): inhibitor; ChEMBL
- RPL18 (ribosomal protein L18): inhibitor; ChEMBL
- RPL18A (ribosomal protein L18a): inhibitor; ChEMBL
- RPL19 (ribosomal protein L19): inhibitor; ChEMBL
- RPL21 (ribosomal protein L21): inhibitor; ChEMBL
- RPL22 (ribosomal protein L22): inhibitor; ChEMBL
- RPL23 (ribosomal protein L23): inhibitor; ChEMBL
- RPL23A (ribosomal protein L23a): inhibitor; ChEMBL
- RPL24 (ribosomal protein L24): inhibitor; ChEMBL
- RPL26 (ribosomal protein L26): inhibitor; ChEMBL
- RPL27 (ribosomal protein L27): inhibitor; ChEMBL
- RPL27A (ribosomal protein L27a): inhibitor; ChEMBL
- RPL28 (ribosomal protein L28): inhibitor; ChEMBL
- RPL29 (ribosomal protein L29): inhibitor; ChEMBL
- RPL3 (ribosomal protein L3): inhibitor; ChEMBL
- RPL30 (ribosomal protein L30): inhibitor; ChEMBL
- RPL31 (ribosomal protein L31): inhibitor; ChEMBL
- RPL32 (ribosomal protein L32): inhibitor; ChEMBL
- RPL34 (ribosomal protein L34): inhibitor; ChEMBL
- RPL35 (ribosomal protein L35): inhibitor; ChEMBL
- RPL35A (ribosomal protein L35a): inhibitor; ChEMBL
- RPL36 (ribosomal protein L36): inhibitor; ChEMBL
- RPL36A (ribosomal protein L36a): inhibitor; ChEMBL
- RPL37 (ribosomal protein L37): inhibitor; ChEMBL
- RPL37A (ribosomal protein L37a): inhibitor; ChEMBL
- RPL38 (ribosomal protein L38): inhibitor; ChEMBL
- RPL39 (ribosomal protein L39): inhibitor; ChEMBL
- RPL4 (ribosomal protein L4): inhibitor; ChEMBL
- RPL41 (ribosomal protein L41): inhibitor; ChEMBL
- RPL5 (ribosomal protein L5): inhibitor; ChEMBL
- RPL6 (ribosomal protein L6): inhibitor; ChEMBL
- RPL7 (ribosomal protein L7): inhibitor; ChEMBL
- RPL7A (ribosomal protein L7a): inhibitor; ChEMBL
- RPL8 (ribosomal protein L8): inhibitor; ChEMBL
- RPL9 (ribosomal protein L9): inhibitor; ChEMBL
- RPL9P7 (ribosomal protein L9 pseudogene 7): inhibitor; ChEMBL
- RPL9P8 (ribosomal protein L9 pseudogene 8): inhibitor; ChEMBL
- RPLP0 (ribosomal protein lateral stalk subunit P0): inhibitor; ChEMBL
- RPLP1 (ribosomal protein lateral stalk subunit P1): inhibitor; ChEMBL
- RPS10 (ribosomal protein S10): inhibitor; ChEMBL
- RPS11 (ribosomal protein S11): inhibitor; ChEMBL
- RPS12 (ribosomal protein S12): inhibitor; ChEMBL
- RPS13 (ribosomal protein S13): inhibitor; ChEMBL
- RPS14 (ribosomal protein S14): inhibitor; ChEMBL
- RPS15 (ribosomal protein S15): inhibitor; ChEMBL
- RPS15A (ribosomal protein S15a): inhibitor; ChEMBL
- RPS16 (ribosomal protein S16): inhibitor; ChEMBL
- RPS17 (ribosomal protein S17): inhibitor; ChEMBL
- RPS18 (ribosomal protein S18): inhibitor; ChEMBL
- RPS19 (ribosomal protein S19): inhibitor; ChEMBL
- RPS2 (ribosomal protein S2): inhibitor; ChEMBL
- RPS20 (ribosomal protein S20): inhibitor; ChEMBL
- RPS21 (ribosomal protein S21): inhibitor; ChEMBL
- RPS23 (ribosomal protein S23): inhibitor; ChEMBL
- RPS24 (ribosomal protein S24): inhibitor; ChEMBL
- RPS25 (ribosomal protein S25): inhibitor; ChEMBL
- RPS26 (ribosomal protein S26): inhibitor; ChEMBL
- RPS27 (ribosomal protein S27): inhibitor; ChEMBL
- RPS27A (ribosomal protein S27a): inhibitor; ChEMBL
- RPS28 (ribosomal protein S28): inhibitor; ChEMBL
- RPS29 (ribosomal protein S29): inhibitor; ChEMBL
- RPS3 (ribosomal protein S3): inhibitor; ChEMBL
- RPS3A (ribosomal protein S3A): inhibitor; ChEMBL
- RPS4X (ribosomal protein S4 X-linked): inhibitor; ChEMBL
- RPS4Y1 (ribosomal protein S4 Y-linked 1): inhibitor; ChEMBL
- RPS5 (ribosomal protein S5): inhibitor; ChEMBL
- RPS6 (ribosomal protein S6): inhibitor; ChEMBL
- RPS7 (ribosomal protein S7): inhibitor; ChEMBL
- RPS8 (ribosomal protein S8): inhibitor; ChEMBL
- RPS9 (ribosomal protein S9): inhibitor; ChEMBL
- RPSA (ribosomal protein SA): inhibitor; ChEMBL
- SMAD3 (SMAD family member 3): DTC
